Cell type: Satellite cells, Skeletal muscle
Species: Sus scrofa
Database: singleCellBase
Papers: Association Analysis of Single-Cell RNA Sequencing and Proteomics Reveals a Vital Role of Ca 2+ Signaling in the Determination of Skeletal Muscle Development Potential
Tissue: Skeletal muscle

Markers, PMID 32331484 (3):
CD82, NCAM, PAX7
